Slc7a12
Mus musculus, miEAA, miRTarBase mature

microRNAs (4):
- mmu-miR-129-5p
- mmu-miR-1892
- mmu-miR-1938
- mmu-miR-2136
